# Round cell liposarcoma

Organism: Homo sapiens
Source: Enrichr library DisGeNET
Set type: genes associated with a disease
Resource: https://www.disgenet.org

Genes (15):
- PIK3CB (phosphatidylinositol-4,5-bisphosphate 3-kinase catalytic subunit beta)
- PIK3CD (phosphatidylinositol-4,5-bisphosphate 3-kinase catalytic subunit delta)
- DDIT3 (DNA damage inducible transcript 3)
- PIK3CG (phosphatidylinositol-4,5-bisphosphate 3-kinase catalytic subunit gamma)
- PIK3CA (phosphatidylinositol-4,5-bisphosphate 3-kinase catalytic subunit alpha)
- CTAG1B (cancer/testis antigen 1B)
- FUS (FUS DNA/RNA binding protein)
- CIB1 (calcium and integrin binding 1)
- TP53 (tumor protein p53)
- MAGEA3 (MAGE family member A3)
- CDKN1B (cyclin dependent kinase inhibitor 1B)
- CD6 (CD6 molecule)
- SSX2 (SSX family member 2)
- CTAG2 (cancer/testis antigen 2)
- PRAME (PRAME nuclear receptor transcriptional regulator)
